muscle cell of abdominal 7 lateral transverse muscle 4
Drosophila melanogaster, Alliance of Genome Resources curated wild-type expression

Any muscle cell (FBbt:00005074) that is part of some abdominal 7 lateral transverse muscle 4 (FBbt:00058750).

Identifier: FBbt:00000949
Synonyms: A7 LT4 cell
Parent terms: is a muscle cell of A1-7 lateral transverse muscle 4; is a abdominal 7 lateral transverse muscle cell; part of abdominal 7 lateral transverse muscle 4

Genes expressed here (2):
- Con (Connectin): (embryonic stage, protein expression) PMID:1505024; (embryonic stage, transcript expression) PMID:1505024
- ap (apterous): (embryonic stage, in situ reporter) PMID:1524829
